Organism: Homo sapiens
Source: miEAA, NPInter mature

microRNAs (6):
hsa-miR-144-3p, hsa-miR-3202, hsa-miR-33a-3p, hsa-miR-33b-3p, hsa-miR-503-5p, hsa-miR-615-3p

microRNA set: CERK
